# NFIB 24661679 CHIPSEQ E165LUNG MOUSE

Organism: Mus musculus (genes given as human orthologs)
Source: ChEA3, literature ChIP-seq library
Content: genes bound by the factor in one published ChIP-seq study

Putative targets (492):
ABCA4, ABCC1, ABTB3, ACP1, ACSF2, ACTR3B, ADAMTS4, ADAMTSL2, ADAMTSL4, ADCY9, ADGRB2, ADGRG6, ADGRL1, ADRB1, AFDN, AGPAT3, AIDA, AIF1L, AK3, AK5, ALDOB, AMOT, AMOTL2, ANKFN1, ANKLE1,
ANKRD11, ANKRD37, ANO8, ANP32A, AP1AR, APBB1IP, APLNR, APOA1, AQP3, ARAP1, ARF1, ARFGAP2, ARHGEF19, ARID1A, ARL8A, ARRDC3, ASB17, ASXL2, ATF6B, ATG16L2, ATOH8, ATP13A2, ATXN2, ATXN7L3, AXIN2,
BAHCC1, BBC3, BCL2L11, BCL9, BHLHE40, BIN1, BIRC6, BMAL1, BMF, BOC, BRMS1L, BRPF3, BTBD16, BTG1, BTG3, C1GALT1C1, CABYR, CACNA2D1, CALM2, CAPG, CASR, CBFA2T2, CBR3, CCDC43, CCDC88A,
CCIN, CCL2, CCN1, CCNI, CCR10, CD83, CDC27, CDC7, CDK5R1, CDK5RAP2, CDK8, CDRT4, CENPU, CEP135, CETN3, CFB, CHD2, CHD7, CHGB, CHMP4B, CHRDL1, CHRM4, CLDN12, CLMN, CLOCK,
CLRN1, CLXN, CMYA5, CNIH1, CNOT4, CNOT6, COA3, COL13A1, COL6A6, COPB1, COQ8A, CORO2B, CPN2, CRIPTO, CRK, CSF1, CSMD3, CTNNA3, CTNNB1, CUEDC1, CUL3, CUX1, CYB5A, DAAM2, DAP,
DAPK1, DAPK3, DCAF10, DDX6, DHCR24, DHRS13, DICER1, DKK3, DMXL1, DNMBP, DNTTIP1, DPF1, DPP9, DUSP6, EEF1AKMT1, EHF, EIF4ENIF1, ELF2, ELP3, EPB41L1, ERBB3, ERBIN, ERRFI1, ETV5, EXT1,
EYA2, EZH1, FAM110A, FAM167A, FAM180A, FAM43A, FAM89A, FAT2, FBLN5, FBRSL1, FBXO2, FBXO43, FCGRT, FDXACB1, FDXR, FHIT, FIGNL1, FILIP1L, FNDC3B, FNTA, FRMD4B, FRS3, GAP43, GART, GATB,
GGA1, GLUL, GNB1, GNG4, GPATCH8, GPRC5A, GPRIN3, GRAMD1A, GRM4, H3-3B, HAAO, HDAC2, HEXB, HEXD, HEXIM1, HEXIM2, HIC2, HIF1AN, HMGA1, HMGB4, HMOX2, HNRNPH3, HNRNPU, HOXB3, HSPA4,
HTRA1, HTRA3, ID4, IGF2BP3, IGF2R, IGSF10, ING1, INSIG1, IPO13, IRF2BP2, ITFG1, ITGA2, ITIH4, JDP2, JPH2, JUN, KANK2, KCMF1, KCNJ16, KCNJ6, KCTD16, KIDINS220, KIF13B, KIT, KLF6,
KLK7, KPNA1, KRR1, LAMC1, LANCL2, LANCL3, LGALS1, LGMN, LHFPL2, LIMD1, LNX1, LRRC32, LRRC4C, LRRC66, LRRC9, MALAT1, MAML3, MANBA, MAPK11, MAPK4, MCFD2, MED17, MED27, MEX3B, MGMT,
MGST2, MICALL2, MIR26B, MIR511, MIR568, MIR99A, MIR99B, MMP8, MPND, MRPL12, MRPS18A, MTA1, MTF2, MUC1, MUCL1, MYL12B, MYLIP, NCOR2, NDE1, NDUFAF2, NECTIN2, NEDD1, NET1, NEURL2, NEUROG1,
NFAT5, NFIL3, NFYB, NHERF1, NHLRC1, NHSL2, NMUR2, NNAT, NOBOX, NPAS2, NPTXR, NR2E3, NR4A2, NRP2, NSUN6, NTN1, NUDT1, OCIAD1, OLIG3, OSMR, P4HA1, P4HA2, PABIR1, PAFAH1B2, PALM2AKAP2,
PALMD, PAMR1, PAXBP1, PCDH19, PCDHGC3, PCIF1, PDE8A, PDGFC, PDP2, PDRG1, PDZRN3, PEBP4, PELO, PGP, PHLDA2, PHLDB1, PIN4, PKDCC, PLCG1, PLEKHA6, PLEKHG6, PLXND1, PNRC1, POLL, POLR3K,
POPDC3, POU2F1, PPP1R15A, PPP2R5E, PREB, PRICKLE1, PRPF18, PRSS42P, PSAP, PTGIS, PTP4A3, PTPRG, QPCT, QSER1, QTMAN, RAB5A, RAD18, RANBP10, RARB, RASSF4, RBM33, RBM47, RELL1, RERE, RGS3,
RHOF, RIC8B, RILPL2, RLIM, RNF115, RNF182, RNF7, ROPN1, RORA, RPL6, RPUSD4, RREB1, RUSC2, SATL1, SCARNA17, SCCPDH, SCFD1, SCNN1A, SCUBE2, SDCBP2, SEC22B, SEMA6A, SERTAD2, SETD1A, SF3A3,
SFI1, SFSWAP, SGMS1, SGPP2, SGSM3, SIK1, SLC10A4, SLC12A9, SLC25A12, SLC35F5, SLC38A12, SLC38A3, SLC45A1, SLC8B1, SMTNL2, SNAP25, SNRNP70, SNTA1, SNX2, SNX25, SOCS1, SOD1, SOX12, SOX4, SPAST,
SPRED2, SRD5A2, SREK1, SRGN, SSBP2, SSC4D, ST3GAL3, ST6GAL1, ST7L, STARD13, STAT2, STK10, STK24, STX4, SUFU, SULF1, SUSD1, SYNM, SYTL3, TARBP1, TBC1D16, TBC1D17, TCF21, TCP11, TECPR1,
TELO2, TEX2, TGDS, TGFBR2, THAP1, TIAM2, TIPARP, TJP1, TLR5, TMC1, TMCO5A, TMCO6, TMEM125, TMEM176B, TMEM177, TMEM18, TMEM217, TMEM87A, TMEM97, TMPO, TNFSF15, TNRC18, TOB1, TOR1AIP1, TRAPPC6B,
TSC22D4, TSGA10, TSN, TSPAN4, TSPAN9, TTC29, TTLL12, TXNDC11, TXNL4A, UBAP2, UBE2W, UBL4A, UBQLN1, UCK1, UCK2, UNK, UQCRC1, USP36, UXS1, VANGL1, VAT1L, VDR, VGLL4, VPS16, VTCN1,
VTI1B, WASF2, WDR26, WDR41, WDR75, WNT2, WNT7A, XIRP1, XTBD1, ZBTB6, ZBTB8A, ZBTB9, ZC4H2, ZFP36L1, ZFP36L2, ZFP62, ZMYND11
